# TXNDC11

Organism: Homo sapiens
Source: miEAA, miRTarBase mature

microRNAs (1):
- hsa-miR-26a-5p
